Organism: Homo sapiens
Source: Harmonizome dataset GO Biological Process Annotations 2015
Set type: biological process

Genes (29):
AGT, APOC2, APOC1, PRKAG2, ANXA1, MID1IP1, ACADVL, AVP, SCAP, INSIG2, PRKAB2, AVPR1A, INSIG1, APOC3, APOA5, BRCA1, WDTC1, STK11, APOA1, MLXIPL, PDK4, NR1H3, ACADL, SIRT1, PRKAA2,
TRIB3, PTGS2, NR1H2, MAPK9

Set: regulation of fatty acid biosynthetic process
Any process that modulates the frequency, rate or extent of the chemical reactions and pathways resulting in the formation of fatty acids, any of the aliphatic monocarboxylic acids that can be liberated by hydrolysis from naturally occurring fats and oils. (Gene Ontology, GO_0042304)
Link: http://amigo.geneontology.org/amigo/term/GO:0042304
